# cellular response to gonadotropin stimulus

Organism: Homo sapiens
Source: miEAA, miRPathDB GO Biological process mature

microRNAs (7):
- hsa-miR-146a-5p
- hsa-miR-199a-5p
- hsa-miR-200b-3p
- hsa-miR-200c-3p
- hsa-miR-212-3p
- hsa-miR-425-3p
- hsa-miR-433-5p
